Organism: Homo sapiens
Source: Enrichr library Virus-Host PPI P-HIPSTer 2020
Set type: human proteins that interact, or are predicted to interact, with a virus or viral protein
Resource: http://phipster.org/

Genes (54):
SFN YWHAH TRIB3 CDK2 SQSTM1 PIK3R1 HSPA4 YWHAZ EVL FN1 RBL2 YWHAB YWHAQ PFAS ELAVL1 APP EZR SRPK2 RHOQ BAG3 EGFR MEX3C RBL1 CTNNB1 RAD23B
ATM VCAM1 B2M TAP2 EP300 TRIM28 VARS1 ESR1 HSP90AA1 STAT3 YWHAG UBC MSN BRCA1 FASLG TERF1 VCP GRB2 CD8A YWHAE SRC ITGA4 GSK3B CSNK2A1 STAT1
SUMO1 RB1 SIRT1 TERF2

Gene set: Molluscum contagiosum virus subtype 1 MC039L (gene: MC039L)
